calmodulin binding
Candida tropicalis MYA-3404, Gene Ontology annotations

Binding to calmodulin, a calcium-binding protein with many roles, both in the calcium-bound and calcium-free states.

Identifier: GO:0005516
Parent terms: is a protein binding
Aspect: molecular function
Evidence codes: IEA electronic annotation

Genes annotated directly (1):
- DFI1 (Dfi1p): enables, IEA
